Desbuquois dysplasia
Drosophila melanogaster, Alliance of Genome Resources disease annotations

An osteochondrodysplasia characterized by short stature, joint laxity, scoliosis, and advanced carpal ossification with a delta phalanx.

Identifier: DOID:0060462
Synonyms: Desbuquois Syndrome; micromelic dwarfism with vertebral and metaphyseal abnormalities and advanced carpotarsal ossification
Parent terms: is a polydactyly; is a osteochondrodysplasia; is a Heterotopic Ossification; is a Joint Instability; is a Dwarfism; is a Craniofacial Abnormalities
Evidence codes: IEA electronic annotation

Associated genes (2):
- CG5276 (uncharacterized protein): implicated via orthology, IEA based on CANT1 (Hsa), Cant1 (Mmu)
- oxt (peptide O-xylosyltransferase): implicated via orthology, IEA based on XYLT1 (Hsa)
